# Yolk_sac

Organism: Homo sapiens
Source: Enrichr library Jensen TISSUES
Set type: genes or proteins expressed in a tissue or cell type
Resource: http://tissues.jensenlab.org/

Genes (43):
AFP ALB AMN CD34 CDH5 CEACAM5 CSF1R CUBN CYB5D1 FCGRT FCRLB GATA1 GATA2 GATA4 GATA6 GPC3 HBZ HOXB4 HSA-MIR-371A-3P IGF2 IGFBP7 IHH KDR KIT KLF1
LMO2 LRP2 MYB NAT9 POU5F1 PTPRC RUNX1 SALL4 SERPINA1 SOX17 SPI1 TAL1 TEK TF TFAP2C TNFRSF8 TTR VEGFA
